Disease: Autosomal Recessive Dyskeratosis Congenita 7
Species: Homo sapiens
Database: Rat Genome Database disease ontology annotations
Identifier: DOID:9008958
Synonyms: DKCB7
Parent terms: is a Autosomal Recessive Dyskeratosis Congenita
Evidence codes: IAGP association of genotype and phenotype

Genes annotated directly (1):
- ACD (ACD shelterin complex subunit and telomerase recruitment factor): IAGP from ClinVar PMID:25205116; IAGP from ClinVar PMID:25233904
